Organism: Xenopus laevis
Source: Gene Ontology annotations
Aspect: molecular function
Evidence codes: IEA electronic annotation

Genes annotated directly (2):
- slc17a9.L (solute carrier family 17 member 9 L homeolog): enables, IEA
- slc17a9.S (solute carrier family 17 member 9 S homeolog): enables, IEA

GO term: purine nucleotide uniporter activity
Catalysis of the active transport of purine nucleotides across a membrane by a mechanism involving conformational change, where energy for active transport is derived from membrane potential if the solute is charged.
Identifier: GO:0160042
Parent terms: is a purine nucleotide transmembrane transporter activity; is a membrane potential driven uniporter activity
